Organism: Drosophila melanogaster
Source: FlyEnrichr library Anatomy GeneRIF Predicted zscore
Set type: genes predicted for the term from their co-expression with genes already linked to it

Genes (9):
Delta, dlp, fz, gro, Inx2, Inx3, N, shg, Su(H)

Gene set: neurogenic region
